Nicotinic acid receptor (HCAR2)
Therapeutic Target Database, successful target

Gene: HCAR2
Synonyms: Niacin receptor 1; NIACR1; Hydroxycarboxylic acid receptor 2; HM74A; HCA2; GPR109A; G-protein coupled receptor HM74A; G-protein coupled receptor 109A
Class: GPCR rhodopsin
Function: Acts as a high affinity receptor for both nicotinic acid (also known as niacin) and (D)-beta-hydroxybutyrate and mediates increased adiponectin secretion and decreased lipolysis through G(i)-protein-mediated inhibition of adenylyl cyclase. This pharmacological effect requires nicotinic acid doses that are much higher than those provided by a normal diet. Mediates nicotinic acid-induced apoptosis in mature neutrophils. Receptor activation by nicotinic acid results in reduced cAMP levels which may affect activity of cAMP-dependent protein kinase A and phosphorylation of target proteins, leading to neutrophil apoptosis. The rank order of potency for the displacement of nicotinic acid binding is 5-methyl pyrazole-3-carboxylic acid = pyridine-3-acetic acid > acifran > 5-methyl nicotinic acid = acipimox >> nicotinuric acid = nicotinamide.

Drugs by highest clinical status
Approved: Vitamin B3 (agonist)
Phase 2: SCH-900271 (modulator); GSK-256073 (agonist); MK-1903 (agonist); MK-0354 (inhibitor); ARI-3037MO (agonist)
Clinical trial: NIA-114 (agonist)
Discontinued in Phase 2: INCB19602 (modulator)
Investigative: 5-Benzyl-1H-pyrazole-3-carboxylic acid (inhibitor); Sazetidine-A (binder); 2-(3-biphenyl-4-yl-propionylamino)-benzoic acid (inhibitor); 3-pyridine-acetic acid (agonist); 2-(6-phenylhexyl)pyrido[2,3-d]pyrimidin-4(3H)-one (inhibitor); PMID21185185C21 (agonist); 4,5,6,7-Tetrahydro-1H-indazole-3-carboxylic acid (inhibitor); PMID20615702C8f (agonist); 2-(2-(4-tert-butylphenoxy)acetamido)benzoic acid (inhibitor); PMID18752940C9n (modulator (allosteric modulator)); 5-(3-Chloro-benzyl)-1H-pyrazole-3-carboxylic acid (inhibitor); PMID20363624C(+)17a (agonist); 2-(4-phenylbutyl)pyrido[2,3-d]pyrimidin-4(3H)-one (inhibitor); 5-Phenethyl-1H-pyrazole-3-carboxylic acid (inhibitor); MK-6892 (agonist); 5-methyl nicotinic acid (agonist); 5-Butyl-1H-pyrazole-3-carboxylic acid (inhibitor); 5-(4-Chloro-benzyl)-1H-pyrazole-3-carboxylic acid (inhibitor); (+)-5-(5-bromothiophen-3-yl)-5-methyl-4-oxo-4,5-dihydro-furan-2-carboxylic acid (agonist); 5-Isopropyl-1H-pyrazole-3-carboxylic acid (inhibitor); 2-(3-(naphthalen-2-yl)propanamido)benzoic acid (inhibitor); 1H-Pyrazole-3-carboxylic acid (inhibitor); PMID19309152C2g (agonist); beta-D-hydroxybutyric acid (agonist); monomethylfumarate (agonist); 5-Propyl-1H-pyrazole-3-carboxylic acid (inhibitor); PMID22420767C42 (modulator (allosteric modulator)); ISONICOTINIC ACID (inhibitor); 5-(3-Phenyl-propyl)-1H-pyrazole-3-carboxylic acid (inhibitor); 2-(cinnamyloxy)pyrido[2,3-d]pyrimidin-4(3H)-one (inhibitor); cinnamic acid (agonist)
